RNAi_-666_19339689
Homo sapiens, Harmonizome dataset ESCAPE Omics Signatures of Genes and Proteins for Stem Cells

Study: PMID:19339689
Set type: PubMedID
Association: gene-PubMedID associations by PubMedID of publication reporting gene signature
Measurement: association by data aggregation

Genes (135):
- HTATIP2 (HIV-1 Tat interactive protein 2)
- COP1 (COP1 E3 ubiquitin ligase)
- INO80E (INO80 complex subunit E)
- MTCH2 (mitochondrial carrier 2)
- EIF4A1 (eukaryotic translation initiation factor 4A1)
- PIWIL4 (piwi like RNA-mediated gene silencing 4)
- UQCR10 (ubiquinol-cytochrome c reductase, complex III subunit X)
- PCID2 (PCI domain containing 2)
- BCL2L12 (BCL2 like 12)
- CPSF3 (cleavage and polyadenylation specific factor 3)
- FBXL8 (F-box and leucine rich repeat protein 8)
- ACOXL (acyl-CoA oxidase like)
- VAMP2 (vesicle associated membrane protein 2)
- ZNF628 (zinc finger protein 628)
- PROSER2 (proline and serine rich 2)
- SYNGR1 (synaptogyrin 1)
- CNOT3 (CCR4-NOT transcription complex subunit 3)
- TRIAP1 (TP53 regulated inhibitor of apoptosis 1)
- CDK9 (cyclin dependent kinase 9)
- ZNF771 (zinc finger protein 771)
- ING5 (inhibitor of growth family member 5)
- ELOF1 (elongation factor 1)
- TUBD1 (tubulin delta 1)
- RPRD1B (regulation of nuclear pre-mRNA domain containing 1B)
- EP300 (EP300 lysine acetyltransferase)
- RAD21 (RAD21 cohesin complex component)
- RNASE2 (ribonuclease A family member 2)
- THOC5 (THO complex subunit 5)
- TRMT6 (tRNA methyltransferase 6 non-catalytic subunit)
- TEKT1 (tektin 1)
- GOLGA7 (golgin A7)
- SAMD5 (sterile alpha motif domain containing 5)
- PTGR3 (prostaglandin reductase 3)
- ZNF205 (zinc finger protein 205)
- XPO7 (exportin 7)
- NUP188 (nucleoporin 188)
- AMOT (angiomotin)
- MED10 (mediator complex subunit 10)
- CPSF1 (cleavage and polyadenylation specific factor 1)
- EIF4G2 (eukaryotic translation initiation factor 4 gamma 2)
- COQ3 (coenzyme Q3, methyltransferase)
- SLC16A11 (solute carrier family 16 member 11)
- HIRA (histone cell cycle regulator)
- MCRS1 (microspherule protein 1)
- PCNA (proliferating cell nuclear antigen)
- PLAC1 (placenta associated 1)
- SMC1A (structural maintenance of chromosomes 1A)
- ECEL1 (endothelin converting enzyme like 1)
- IL6ST (interleukin 6 cytokine family signal transducer)
- SPAG7 (sperm associated antigen 7)
- MGAM (maltase-glucoamylase)
- PCGF6 (polycomb group ring finger 6)
- EYA1 (EYA transcriptional coactivator and phosphatase 1)
- HNRNPUL1 (heterogeneous nuclear ribonucleoprotein U like 1)
- HLA-DPA1 (major histocompatibility complex, class II, DP alpha 1)
- SLC19A3 (solute carrier family 19 member 3)
- HOXA7 (homeobox A7)
- TRIM16 (tripartite motif containing 16)
- NCOA3 (nuclear receptor coactivator 3)
- STAMBPL1 (STAM binding protein like 1)
- FRY (FRY microtubule binding protein)
- PPP4C (protein phosphatase 4 catalytic subunit)
- CNIH3 (cornichon family AMPA receptor auxiliary protein 3)
- SKIC8 (SKI8 subunit of superkiller complex)
- IFT46 (intraflagellar transport 46)
- ADK (adenosine kinase)
- PAF1 (PAF1 component of Paf1/RNA polymerase II complex)
- HAO1 (hydroxyacid oxidase 1)
- LRIF1 (ligand dependent nuclear receptor interacting factor 1)
- ENY2 (ENY2 transcription and export complex 2 subunit)
- CPSF2 (cleavage and polyadenylation specific factor 2)
- REXO1 (RNA exonuclease 1 homolog)
- CUL3 (cullin 3)
- RMND5A (required for meiotic nuclear division 5 homolog A)
- ZNF786 (zinc finger protein 786)
- CDKN2AIP (CDKN2A interacting protein)
- UBA1 (ubiquitin like modifier activating enzyme 1)
- ZNF219 (zinc finger protein 219)
- MBD3 (methyl-CpG binding domain protein 3)
- C9orf152 (chromosome 9 open reading frame 152)
- ATOX1 (antioxidant 1 copper chaperone)
- PAX7 (paired box 7)
- SETD1B (SET domain containing 1B, histone lysine methyltransferase)
- RBM25 (RNA binding motif protein 25)
- DAB2IP (DAB2 interacting protein)
- TRIM28 (tripartite motif containing 28)
- RNF2 (ring finger protein 2)
- EHMT1 (euchromatic histone lysine methyltransferase 1)
- POLE4 (DNA polymerase epsilon 4, accessory subunit)
- NIPBL (NIPBL cohesin loading factor)
- SOX2 (SRY-box transcription factor 2)
- ALDOA (aldolase, fructose-bisphosphate A)
- CBX1 (chromobox 1)
- MAPK14 (mitogen-activated protein kinase 14)
- RNF146 (ring finger protein 146)
- SGSM3 (small G protein signaling modulator 3)
- INO80B (INO80 complex subunit B)
- IWS1 (interacts with SUPT6H, CTD assembly factor 1)
- METAP2 (methionyl aminopeptidase 2)
- SPESP1 (sperm equatorial segment protein 1)
- NCAPG2 (non-SMC condensin II complex subunit G2)
- TGFB1 (transforming growth factor beta 1)
- GRK6 (G protein-coupled receptor kinase 6)
- SAMD11 (sterile alpha motif domain containing 11)
- DAZAP1 (DAZ associated protein 1)
- GALE (UDP-galactose-4-epimerase)
- EPDR1 (ependymin related 1)
- FIP1L1 (factor interacting with PAPOLA and CPSF1)
- LOC100507656
- UNCX (UNC homeobox)
- EIF2S3 (eukaryotic translation initiation factor 2 subunit gamma)
- GGH (gamma-glutamyl hydrolase)
- SEMA4A (semaphorin 4A)
- ATG3 (autophagy related 3)
- SSU72 (SSU72 homolog, RNA polymerase II CTD phosphatase)
- SPIRE1 (spire type actin nucleation factor 1)
- POU5F1 (POU class 5 homeobox 1)
- NEDD8 (NEDD8 ubiquitin like modifier)
- H3C1 (H3 clustered histone 1)
- ECI2 (enoyl-CoA delta isomerase 2)
- YY1 (YY1 transcription factor)
- EYA2 (EYA transcriptional coactivator and phosphatase 2)
- NOCT (nocturnin)
- APC (APC regulator of Wnt signaling pathway)
- NTS (neurotensin)
- OSTF1 (osteoclast stimulating factor 1)
- IL20 (interleukin 20)
- RBX1 (ring-box 1)
- PCBP1 (poly(rC) binding protein 1)
- CTR9 (CTR9 component of Paf1/RNA polymerase II complex)
- THG1L (tRNA-histidine guanylyltransferase 1 like)
- CNGB1 (cyclic nucleotide gated channel subunit beta 1)
- SYT13 (synaptotagmin 13)
- P4HA3 (prolyl 4-hydroxylase subunit alpha 3)
- CXCL9 (C-X-C motif chemokine ligand 9)
